Relations of Homo sapiens STX16-NPEPL1 in curated interaction databases, through Pathway Commons

STX16-NPEPL1 interacts with HNRNPH1 (BioGRID) [PMID 26760575]; TRIM25 (BioGRID) [PMID 29117863]; TRIM67 (BioGRID) [PMID 36215168].